GO Biological Process Annotations
Organism: Homo sapiens
Source: Harmonizome
curated annotations of genes with biological processes

## regulation of intermediate filament polymerization or depolymerization
Any process that modulates the frequency, rate or extent of the assembly or disassembly of intermediate filaments by the addition or removal of monomers from a filament; this usually occurs through the opposing action of kinases and phosphatases. (Gene Ontology, GO_0045108)
Genes: NES

## positive regulation of circadian sleep/wake cycle, rem sleep
Any process that activates or increases the duration or quality of rapid eye movement (REM) sleep. (Gene Ontology, GO_0046005)
Genes: GHRH, UTS2, UTS2R

## regulation of circadian sleep/wake cycle, rem sleep
Any process that modulates the frequency, rate or extent of rapid eye movement (REM) sleep. (Gene Ontology, GO_0042320)
Genes: CHRNB2, CRH, GHRH, GHRL, UTS2, UTS2R

## development of secondary male sexual characteristics
The process whose specific outcome is the progression of the secondary male sexual characteristics over time, from their formation to the mature structures. In male humans, these include growth of axillary, chest, and pubic hair, voice changes, and testicular/penile enlargement. Development occurs in response to sex hormone secretion. (Gene Ontology, GO_0046544)
Genes: STAT5A, STAT5B

## immortalization of host cell by virus
A virus-induced cellular transformation arising in immortalized cells, or cells capable of indefinite replication, due to their ability to produce their own telomerase. (Gene Ontology, GO_0019088)
Genes: TYMS

## 'de novo' actin filament nucleation
The actin nucleation process in which actin monomers combine in the absence of any existing actin filaments; elongation of the actin oligomer formed by nucleation leads to the formation of an unbranched filament. (Gene Ontology, GO_0070060)
Genes: JMY

## deadenylation-independent decapping of nuclear-transcribed mrna
Cleavage of the 5'-cap of a nuclear-transcribed mRNA that is independent of poly(A) tail shortening. (Gene Ontology, GO_0031087)
Genes: DCP1B, PNRC2

## negative regulation of glomerular filtration by angiotensin
The process in which angiotensin directly decreases the rate of glomerular filtration in the kidney. Glomerular filtration is the processs whereby blood is filtered by the glomerulus into the renal tubule. (Gene Ontology, GO_0003106)
Genes: CYBA

## negative regulation of immunological synapse formation
Any process that stops, prevents or reduces the frequency, rate or extent of immunological synapse formation. (Gene Ontology, GO_2000521)
Genes: LGALS3

## regulation of natural killer cell chemotaxis
Any process that modulates the frequency, rate or extent of natural killer cell chemotaxis. (Gene Ontology, GO_2000501)
Genes: CCL2, CCL3, CCL5, CCL7, XCL1

## regulation of vasoconstriction by circulating norepinephrine
Any process that modulates the frequency, rate or extent of reductions in the diameter of blood vessels as a result of secretion of norepinephrine into the bloodstream. (Gene Ontology, GO_0003117)
Genes: SNTA1

## histone h3-s10 phosphorylation involved in chromosome condensation
Any histone H3-S10 phosphorylation that is involved in chromosome condensation. (Gene Ontology, GO_2000775)
Genes: CCNB1

## positive regulation of histone h2b ubiquitination
Any process that activates or increases the frequency, rate or extent of histone H2B ubiquitination. (Gene Ontology, GO_2001168)
Genes: CDK9, CTR9, RNF20, RNF40

## regulation of peptidyl-tyrosine autophosphorylation
Any process that modulates the frequency, rate or extent of peptidyl-tyrosine autophosphorylation. (Gene Ontology, GO_1900084)
Genes: ACE, CAV1, GREM1, VEGFA

## negative regulation of renal albumin absorption
Any process that stops, prevents or reduces the frequency, rate or extent of renal albumin absorption. (Gene Ontology, GO_2000533)
Genes: GAS6

## regulation of maintenance of mitotic sister chromatid cohesion
Any process that modulates the extent to which the association between sister chromatids of a replicated chromosome is maintained during a mitotic cell cycle. (Gene Ontology, GO_0034182)
Genes: NSMCE2, SMC5

## regulation of mrna export from nucleus
Any process that modulates the frequency, rate or extent of the directed movement of mRNA from the nucleus to the cytoplasm. (Gene Ontology, GO_0010793)
Genes: IWS1, SETD2, SUPT6H, THOC5, TPR, ZC3H3

## evasion or tolerance of host defenses
Any process, either active or passive, by which an organism avoids or tolerates the effects of its host organism's defense(s). Host defenses may be induced by the presence of the organism or may be preformed (e.g. physical barriers). The host is defined as the larger of the organisms involved in a symbiotic interaction. (Gene Ontology, GO_0044415)
Genes: EIF2AK2, SMAD3, TGFB1

## negative regulation of nuclear-transcribed mrna poly(a) tail shortening
Any process that decreases the frequency, rate or extent of poly(A) tail shortening of a nuclear-transcribed mRNA. Poly(A) tail shortening is the decrease in length of the poly(A) tail of an mRNA from full length to an oligo(A) length. (Gene Ontology, GO_0060212)
Genes: TOB1

## positive regulation of circadian sleep/wake cycle, sleep
Any process that activates or increases the duration or quality of sleep, a readily reversible state of reduced awareness and metabolic activity that occurs periodically in many animals. (Gene Ontology, GO_0045938)
Genes: ALB, GHRH, GHRL, NPY2R, UTS2, UTS2R

## negative regulation of inorganic anion transmembrane transport
Genes: ANO9

## positive regulation of cytoplasmic translation
Any process that activates or increases the frequency, rate or extent of cytoplasmic translation. (Gene Ontology, GO_2000767)
Genes: NCK1, YBX3

## positive regulation of determination of dorsal identity
Any process that activates or increases the frequency, rate or extent of determination of dorsal identity. (Gene Ontology, GO_2000017)
Genes: ACVR1, CTNNB1, MAPK8

## growth plate cartilage chondrocyte growth
The growth of a growth plate cartilage chondrocyte, where growth contributes to the progression of the chondrocyte over time from one condition to another. (Gene Ontology, GO_0003430)
Genes: RARG, TGFBR2

## positive regulation of astrocyte chemotaxis
Any process that activates or increases the frequency, rate or extent of astrocyte chemotaxis. (Gene Ontology, GO_2000464)
Genes: CCR2

## maturation of 5.8s rrna from tricistronic rrna transcript (ssu-rrna, 5.8s rrna, lsu-rrna)
Any process involved in the maturation of an rRNA molecule originally produced as part of a tricistronic rRNA transcript that contained the Small SubUnit (SSU) rRNA, the 5.8S rRNA, and the Large SubUnit (LSU) rRNA, in that order, from 5' to 3' along the primary transcript. (Gene Ontology, GO_0000466)
Genes: PES1, WDR12

## transformation of host cell by virus
Any virus-induced change in the morphological, biochemical, or growth parameters of a cell. (Gene Ontology, GO_0019087)
Genes: HYAL2, INSR, TYMS

## transport of viral material towards nucleus
The directed movement of a virus, or part of a virus, towards the host cell nucleus. The process begins after viral entry, and ends when the viral material is at the nuclear membrane. (Gene Ontology, GO_0075606)
Genes: DYNLT1

## regulation of maintenance of sister chromatid cohesion
Any process that modulates the extent to which the association between sister chromatids of a replicated chromosome is maintained. (Gene Ontology, GO_0034091)
Genes: NSMCE2, SMC5

## negative regulation of intestinal phytosterol absorption
Any process that stops, prevents, or reduces the frequency, rate or extent of the directed movement of phytosterols into the blood by absorption from the small intestine. (Gene Ontology, GO_0010949)
Genes: ABCG5, ABCG8

